Organism: Homo sapiens
Source: Probes & Drugs

Targets (6):
- G6PD (glucose-6-phosphate dehydrogenase): biochemical pActivity 4.71
- TLR9 (toll like receptor 9): cellular pActivity 5.24
- NSD2 (nuclear receptor binding SET domain protein 2): biochemical pActivity 5.42
- HKDC1 (hexokinase domain containing 1): biochemical pActivity 4.92
- HSP90AA1 (heat shock protein 90 alpha family class A member 1): biochemical pActivity 5.47
- PF3D7_1443900: biochemical pActivity 6.25

Compound: PD230672
